Organism: Caenorhabditis elegans
Source: Alliance of Genome Resources disease annotations
Evidence codes: IEA electronic annotation

Associated genes (1):
- ZK1128.7 (SHSP domain-containing protein): implicated via orthology, IEA based on HSPB3 (Hsa)

Disease: autosomal dominant distal hereditary motor neuronopathy 4
A distal hereditary motor neuropathy that has material basis in heterozygous mutation in the HSPB3 gene on 5q11.2.
Identifier: DOID:0111209
Synonyms: DHMN2C; distal hereditary motor neuronopathy, Harding type IIC; distal hereditary motor neuronopathy type 2C; distal hereditary motor neuronopathy, type IIC; distal hereditary motor neuropathy, autosomal dominant 4; distal hereditary motor neuropathy, Harding type IIC
Parent terms: is a autosomal dominant distal hereditary motor neuronopathy
